Stress response: pathogen: CUB
Caenorhabditis elegans, WormCat

Genes (25):
- C32H11.4 (CUB-like domain-containing protein)
- F35E12.10 (CUB-like domain-containing protein)
- T19C9.8 (CUB_2 domain-containing protein)
- irg-4 (CUB-like domain-containing protein)
- F55G11.8 (CUB-like domain-containing protein)
- dod-17 (CUB-like domain-containing protein)
- K08D8.5 (CUB-like domain-containing protein)
- F55G11.2 (CUB-like domain-containing protein)
- K08D8.4 (CUB domain-containing protein)
- dod-22 (CUB-like domain-containing protein)
- C32H11.3 (CUB-like domain-containing protein)
- F55G11.7 (CUB-like domain-containing protein)
- K08D8.6 (CUB-like domain-containing protein;CUB_2 domain-containing protein)
- cld-1 (CUB-like domain-containing protein)
- K10D11.5 (CUB-like domain-containing protein)
- mbug-1 (CUB-like domain-containing protein)
- T05E12.6 (CUB-like domain-containing protein)
- C29F3.7 (CUB-like domain-containing protein)
- K10D11.2 (CUB-like domain-containing protein)
- K08D8.3 (CUB-like domain-containing protein)
- ZK1037.6 (CUB-like domain-containing protein)
- ZK896.4 (CUB-like domain-containing protein)
- irg-6 (CUB-like domain-containing protein)
- ZK896.1 (CUB-like domain-containing protein)
- F55G11.6 (CUB-like domain-containing protein)
